Phenotype: epigenetic regulation of gene expression
Species: Danio rerio
Database: ZFIN single-gene phenotypes, by affected structure or process
Description: A process that modulates the frequency, rate or extent of gene expression through chromatin remodeling either by modifying higher order chromatin fiber structure, nucleosomal histones, or cytosine methylation of DNA. Once established, this regulation may be maintained over many cell divisions. It can also be heritable in the absence of the instigating signal.
Identifier: GO:0040029
Synonyms: regulation of gene expression, epigenetic
Parent terms: is a chromatin remodeling; is a regulation of gene expression
Child terms with annotated genes: negative regulation of gene expression, epigenetic (1)
Aspect: biological process

Genes whose perturbation gives this phenotype (2):
- znf644b (zinc finger protein 644b): (disrupted) AB + MO1-znf644b ZDB-PUB-160823-4
- znf644a (zinc finger protein 644a): (disrupted) AB + MO1-znf644a ZDB-PUB-160823-4

Further genes annotated to more specific terms (1):
- rnf4 (ring finger protein 4)
